Set: 19525976-Table1b
Species: Homo sapiens
Database: Harmonizome dataset GeneSigDB Published Gene Signatures
Study: PMID:19525976
Link: http://genesigdb.org/genesigdb/signaturedetail.jsp?signatureId=19525976-Table1b
Set type: PubMedID
Association: gene-PubMedID associations by PubMedID of publication reporting gene signature
Measurement: association by data aggregation

Genes (21):
- FOXRED2 (FAD dependent oxidoreductase domain containing 2)
- NXPH4 (neurexophilin 4)
- SMPDL3A (sphingomyelin phosphodiesterase acid like 3A)
- MRM2 (mitochondrial rRNA methyltransferase 2)
- SNRPD3 (small nuclear ribonucleoprotein D3 polypeptide)
- TRMT5 (tRNA methyltransferase 5)
- MAFF (MAF bZIP transcription factor F)
- IGF2BP3 (insulin like growth factor 2 mRNA binding protein 3)
- USP2 (ubiquitin specific peptidase 2)
- IVNS1ABP (influenza virus NS1A binding protein)
- STK24 (serine/threonine kinase 24)
- RHOB (ras homolog family member B)
- MCL1 (MCL1 apoptosis regulator, BCL2 family member)
- DUSP6 (dual specificity phosphatase 6)
- RPL13A (ribosomal protein L13a)
- MED18 (mediator complex subunit 18)
- WASHC4 (WASH complex subunit 4)
- LANCL2 (LanC like glutathione S-transferase 2)
- MALSU1 (mitochondrial assembly of ribosomal large subunit 1)
- PPIE (peptidylprolyl isomerase E)
- KRAS (KRas proto-oncogene, GTPase)
